domoic acid
Homo sapiens, DSigDB

Evidence: ChEMBL activity

Targets (1):
- KDM4A (lysine demethylase 4A): Potency 56234.1 nM
